Organism: Homo sapiens
Source: ChEA3 tissue library, circulatory
Content: genes co-expressed with the factor in samples of this tissue

Co-expressed genes (300):
MIIP, RAPGEF3, FRMD8, WRAP73, MRPL38, LIG1, RPUSD1, ACTR5, BRAT1, ADM5, ATXN7L2, MRGBP, CEP131, GPRIN1, INTS11, PAQR4, GPATCH3, C1orf159, CHMP1A, SPOUT1, TEAD4, ADRM1, VARS2, IDH3B, SLC16A5,
TAF6L, CLUH, ARHGAP33, TELO2, MAPK11, RAC3, RCE1, RBM38, EDC4, CXXC1, ACD, KLHDC4, PRPF6, BOP1, WRAP53, ATAD3B, PAFAH1B3, ELMO3, FPGS, SNRPB, DECR2, E4F1, PUF60, CNTROB, DDX28,
DUS1L, TARBP2, UQCRC1, ZNF335, NELFB, CYC1, DDX54, YJU2, UCKL1, TSEN54, KPTN, NUP85, POLD1, SLC25A10, NCAPH2, TEDC2, C19orf48P, RHOV, DEF8, TRAF4, RECQL4, TRAP1, CHTF18, HMG20B, PEX16,
NOSIP, CDT1, KATNB1, PKN3, RRP1, CORO7, DMAP1, BCL2L12, TRIM28, DDX11, NRG2, ROPN1L, SARS2, TUFM, NELFCD, SLC25A39, DPH2, MAD2L2, TONSL, GPKOW, DYNC2I2, XRCC3, BRMS1, ARF5, ADISSP,
HOXB9, CORT, CPSF4, MRPS2, RPS6KA1, SPATA2L, RNPS1, PRR22, DHX34, E2F1, PRXL2B, ALYREF, WDR59, UBAC1, MYBL2, SMYD5, RALY, GRK6, NOC4L, ATP5MC1P4, RASSF7, PMF1, CCDC22, STRA13, PPP1R16A,
MVD, GNRH2, SYNGR2, STK11IP, SUV39H1, FBXL6, VPS4A, FAHD2B, FAM229A, F12, RP11-551L14.8, CCHCR1, PAQR6, FO538757.1, NABP2, H2AX, MRPL28, SMARCB1, RNF220, GRIN2C, ATP6V0E2, WASH7P, SAC3D1, CMTM3, TTC9B,
RPUSD3, LRFN1, COQ9, TOMM40, DHX30, MCM7, AKR7A3, GPX4, RANGAP1, RHOF, RABL6, GET4, PKMYT1, GALE, TRAIP, TOP1MT, ATAD3A, ZBTB48, DCTPP1, EXOSC10, E2F4, CYREN, DND1, TNK1, FSD1,
TMEM86B, ARHGAP39, CDC42BPG, TK1, NDUFV1, ZGPAT, C19orf33, TROAP, SIRT7, CD70, SLC66A1, BRD9, PQBP1, AXIN1, PHC2, CLPTM1L, NOC2L, PDCD2L, DNTTIP1, RPS2, TRIM7, TSNARE1, RP11-501C14.7, ZNF408, DGKZ,
NAPRT, MCM5, PPCDC, CTU2, TMEM102, CATSPERQ, EMC9, HUS1B, MT1JP, RGS19, RBFA, DRC4, SDHA, ENO1, KIF2C, HCN3, MRPS34, PSCA, KLHL17, WDR62, RHEBL1, ZSCAN21, GPR3, KHDC1L, MCAT,
AURKAIP1, MRM3, GBX2, PKP3, CSPG5, HSPBP1, TMEM52, GFER, GAS2L1, RNF126, HES4, C1QTNF12, ELAC2, ENDOG, DDX39B, ELFN2, NOL12, EXOC3, CLDN9, ADCK5, ATG4B, DISP3, CDC20, MTFP1, TMEM89,
CCNO, PEX10, CYP4F29P, SSRP1, THAP4, LARGE2, WASH3P, SNORC, HMCES, AC093838.4, NADK, MRPL11, ENKD1, TAFAZZIN, AC004556.1, PPFIA3, FBXO2, ADGRB1, POC1A, POLRMT, SLC66A2, DUS3L, TRMU, POLR2E, CD320,
ARHGEF16, FAM209A, SAPCD2, PIMREG, DGCR6L, UCK1, NRF1, CDK3, DNAAF3, TP73, LSR, ZBED10P, SPATA33, GPRC5D, TIGD3, CIAPIN1, MACROD1, UGT2B7, ZNF593, LRP5L, WDR5, GREP1, GLTPD2, PPP1CA, SEPTIN14P12

Transcription factor: CCDC17 (coiled-coil domain containing 17)
